Organism: Homo sapiens
Source: Harmonizome dataset DGIdb Drug Targets 2026
Set type: drug
Association: protein-drug associations by data aggregation and curation
Measurement: association by data aggregation

Genes (87):
- PPP3R2 (protein phosphatase 3 regulatory subunit B, beta)
- VCAN (versican)
- PPP3R1 (protein phosphatase 3 regulatory subunit B, alpha)
- AIFM1 (apoptosis inducing factor mitochondria associated 1)
- CAMLG (calcium modulating ligand)
- PPIB (peptidylprolyl isomerase B)
- NFATC1 (nuclear factor of activated T cells 1)
- CCL4 (C-C motif chemokine ligand 4)
- HSPG2 (heparan sulfate proteoglycan 2)
- PPIA (peptidylprolyl isomerase A)
- ILF3 (interleukin enhancer binding factor 3)
- GZMA (granzyme A)
- TSPYL1 (TSPY like 1)
- TCF7L2 (transcription factor 7 like 2)
- UMOD (uromodulin)
- IMPDH2 (inosine monophosphate dehydrogenase 2)
- VCAM1 (vascular cell adhesion molecule 1)
- ATIC (5-aminoimidazole-4-carboxamide ribonucleotide formyltransferase/IMP cyclohydrolase)
- IBSP (integrin binding sialoprotein)
- ERCC6 (ERCC excision repair 6, chromatin remodeling factor)
- IL15 (interleukin 15)
- SAG (S-antigen visual arrestin)
- CALM1 (calmodulin 1)
- PPID (peptidylprolyl isomerase D)
- GABPA (GA binding protein transcription factor subunit alpha)
- ICAM3 (intercellular adhesion molecule 3)
- ABCB4 (ATP binding cassette subfamily B member 4)
- MBP (myelin basic protein)
- NFATC2 (nuclear factor of activated T cells 2)
- IL5 (interleukin 5)
- PPP3CA (protein phosphatase 3 catalytic subunit alpha)
- TPMT (thiopurine S-methyltransferase)
- ERCC1 (ERCC excision repair 1, endonuclease non-catalytic subunit)
- CXCL2 (C-X-C motif chemokine ligand 2)
- ABCA1 (ATP binding cassette subfamily A member 1)
- ITGAL (integrin subunit alpha L)
- ABCB11 (ATP binding cassette subfamily B member 11)
- HSPB2 (heat shock protein family B (small) member 2)
- CYP3A7 (cytochrome P450 family 3 subfamily A member 7)
- CD80 (CD80 molecule)
- MUC16 (mucin 16, cell surface associated)
- CCL17 (C-C motif chemokine ligand 17)
- RPS19 (ribosomal protein S19)
- NOD2 (nucleotide binding oligomerization domain containing 2)
- HSPA8 (heat shock protein family A (Hsp70) member 8)
- NR4A1 (nuclear receptor subfamily 4 group A member 1)
- UGT1A8 (UDP glucuronosyltransferase family 1 member A8)
- AGT (angiotensinogen)
- SLC19A1 (solute carrier family 19 member 1)
- ABCC1 (ATP binding cassette subfamily C member 1 (ABCC1 blood group))
- ITGB2 (integrin subunit beta 2)
- MTHFR (methylenetetrahydrofolate reductase)
- SLC10A1 (solute carrier family 10 member 1)
- LEP (leptin)
- ABCG2 (ATP binding cassette subfamily G member 2 (JR blood group))
- SLC29A1 (solute carrier family 29 member 1 (Augustine blood group))
- CDKN1A (cyclin dependent kinase inhibitor 1A)
- ANPEP (alanyl aminopeptidase, membrane)
- FCGR3B (Fc gamma receptor IIIb)
- DHFR (dihydrofolate reductase)
- CTLA4 (cytotoxic T-lymphocyte associated protein 4)
- NR1I2 (nuclear receptor subfamily 1 group I member 2)
- DDIT3 (DNA damage inducible transcript 3)
- IL2 (interleukin 2)
- ABCB1 (ATP binding cassette subfamily B member 1)
- TBXA2R (thromboxane A2 receptor)
- MMP2 (matrix metallopeptidase 2)
- FCGR3A (Fc gamma receptor IIIa)
- SLCO1B3 (solute carrier organic anion transporter family member 1B3)
- CYP3A5 (cytochrome P450 family 3 subfamily A member 5)
- NTRK2 (neurotrophic receptor tyrosine kinase 2)
- AGTR1 (angiotensin II receptor type 1)
- JAK1 (Janus kinase 1)
- FPR1 (formyl peptide receptor 1)
- ABCC2 (ATP binding cassette subfamily C member 2)
- TNF (tumor necrosis factor)
- PTGS2 (prostaglandin-endoperoxide synthase 2)
- SLCO1B1 (solute carrier organic anion transporter family member 1B1)
- PIK3CG (phosphatidylinositol-4,5-bisphosphate 3-kinase catalytic subunit gamma)
- CYP2C9 (cytochrome P450 family 2 subfamily C member 9)
- CYP2C19 (cytochrome P450 family 2 subfamily C member 19)
- VDR (vitamin D receptor)
- ATXN2 (ataxin 2)
- CYP1A2 (cytochrome P450 family 1 subfamily A member 2)
- CYP2D6 (cytochrome P450 family 2 subfamily D member 6 (gene/pseudogene))
- CYP3A4 (cytochrome P450 family 3 subfamily A member 4)
- NFE2L2 (NFE2 like bZIP transcription factor 2)

Gene set: CYCLOSPORINE
Link: https://dgidb.org/results?searchType=drug&searchTerms=CYCLOSPORINE
